# Memory B cell precursor, Palatine tonsil, Lymphoma

Organism: Homo sapiens
Source: CellMarker 2.0
Tissue: Palatine tonsil
Condition: Lymphoma

Marker genes (4):
- BANK1 (B cell scaffold protein with ankyrin repeats 1): experiment (PMID 32603407)
- RASGRP2 (RAS guanyl releasing protein 2): experiment (PMID 32603407)
- CELF2 (CUGBP Elav-like family member 2): experiment (PMID 32603407)
- CCR6 (C-C motif chemokine receptor 6): experiment (PMID 32603407)

Papers: Single-cell analysis of germinal-center B cells informs on lymphoma cell of origin and outcome. The Journal of experimental medicine 2020 (PMID 32603407)
